# pharyngeal system development

Organism: Homo sapiens
Source: miEAA, miRPathDB GO Biological process mature

microRNAs (4):
hsa-miR-153-3p, hsa-miR-378b, hsa-miR-6740-5p, hsa-miR-135b-5p
